# osteoclast

Organism: Mus musculus
Source: TISSUES (Jensen lab), knowledge channel; confidence from 1 to 5
Aspect: BrendaTissueOBO

A large multinucleate cell found in growing bone that resorbs bony tissue, as in the formation of canals and cavities.

Genes annotated directly: confidence 4, UniProtKB-RC (6):
- Myadm (myeloid-associated differentiation marker)
- Leprot (leptin receptor overlapping transcript)
- Ptpre (protein tyrosine phosphatase receptor type E)
- Fbxw11 (F-box and WD-40 domain protein 11)
- Dnm1l (dynamin 1-like)
- Wipi1 (WD repeat domain, phosphoinositide interacting 1)

Identifier: BTO:0000968
Parent terms: is a macrophage; is a osteogenic cell; part of bone
